Organism: Homo sapiens
Source: Alliance of Genome Resources disease annotations
Evidence codes: IEA electronic annotation; IMP mutant phenotype

Associated genes (7):
- ACE (angiotensin I converting enzyme): implicated, IMP PMID:14990394
- CXCL1 (C-X-C motif chemokine ligand 1): marker via orthology, IEA based on Cxcl1 (Rno)
- CXCL2 (C-X-C motif chemokine ligand 2): marker via orthology, IEA based on Cxcl1 (Rno), Cxcl2 (Rno)
- CXCL3 (C-X-C motif chemokine ligand 3): marker via orthology, IEA based on Cxcl1 (Rno)
- EDN1 (endothelin 1): marker via orthology, IEA based on Edn1 (Rno)
- IL1A (interleukin 1 alpha): marker via orthology, IEA based on Il1a (Rno)
- TNF (tumor necrosis factor): marker via orthology, IEA based on Tnf (Rno)

Disease: aspiration pneumonia
A bacterial pneumonia which is an acute pulmonary inflammatory response that develops after the inhalation of colonized oropharyngeal material containing bacteria. It is seen in individuals with dysphagia and gastric dysmotility. The disease has symptom tachypnea and has symptom cough.
Identifier: DOID:0050152
Synonyms: acid aspiration syndrome; aspiration pneumonias; gastric acid aspiration syndrome
Parent terms: is a bacterial pneumonia
